GO term: methylglyoxal synthase activity
Species: Escherichia coli K-12
Database: Gene Ontology annotations
Description: Catalysis of the reaction: glycerone phosphate = methylglyoxal + phosphate.
Identifier: GO:0008929
Parent terms: is a carbon-oxygen lyase activity, acting on phosphates
Aspect: molecular function
Evidence codes: EXP inferred from experiment; IBA biological aspect of ancestor; IDA direct assay; IEA electronic annotation

Genes annotated directly (1):
- mgsA (methylglyoxal synthase): enables, EXP PMID:11389594; EXP PMID:15049687; IDA PMID:9665712; IEA; 1 more
